revascularization
Homo sapiens, Harmonizome dataset GeneRIF Biological Term Annotations

Set type: biological term
Association: gene-biological term associations from literature-supported statements describing functions of genes
Measurement: association by literature curation

Genes (26):
- ACE (angiotensin I converting enzyme)
- AGTR1 (angiotensin II receptor type 1)
- AKT1 (AKT serine/threonine kinase 1)
- BIRC5 (baculoviral IAP repeat containing 5)
- CETP (cholesteryl ester transfer protein)
- CRP (C-reactive protein)
- CYP2C19 (cytochrome P450 family 2 subfamily C member 19)
- FGF2 (fibroblast growth factor 2)
- FSTL1 (follistatin like 1)
- HBA1 (hemoglobin subunit alpha 1)
- IL10 (interleukin 10)
- IL6 (interleukin 6)
- IRF2BP2 (interferon regulatory factor 2 binding protein 2)
- ITLN1 (intelectin 1)
- MMP9 (matrix metallopeptidase 9)
- MTHFR (methylenetetrahydrofolate reductase)
- NDNF (neuron derived neurotrophic factor)
- NOS3 (nitric oxide synthase 3)
- NPPB (natriuretic peptide B)
- PAPPA (pappalysin 1)
- RNASE3 (ribonuclease A family member 3)
- STK11 (serine/threonine kinase 11)
- TLR4 (toll like receptor 4)
- TNF (tumor necrosis factor)
- TNFRSF11B (TNF receptor superfamily member 11b)
- VEGFA (vascular endothelial growth factor A)
